# extracellular matrix structural constituent conferring tensile strength

Organism: Macaca mulatta
Source: Gene Ontology annotations
Aspect: molecular function
Evidence codes: IBA biological aspect of ancestor; IEA electronic annotation

A constituent of the extracellular matrix that enables the matrix to resist longitudinal stress.

Genes annotated directly (1):
- COL4A1 (collagen type IV alpha 1 chain): enables, IBA; IEA

Genes annotated directly: enables, IBA (31):
- A0A5F7ZST8
- COL10A1 (collagen type X alpha 1 chain)
- COL11A1 (collagen type XI alpha 1 chain)
- COL11A2 (collagen type XI alpha 2 chain)
- COL13A1 (collagen type XIII alpha 1 chain)
- COL15A1 (collagen type XV alpha 1 chain)
- COL16A1 (collagen type XVI alpha 1 chain)
- COL18A1 (collagen type XVIII alpha 1 chain)
- COL19A1 (collagen type XIX alpha 1 chain)
- COL1A1 (collagen type I alpha 1 chain)
- COL1A2 (collagen type I alpha 2 chain)
- COL22A1 (collagen type XXII alpha 1 chain)
- COL24A1 (collagen type XXIV alpha 1 chain)
- COL27A1 (collagen type XXVII alpha 1 chain)
- COL28A1 (collagen type XXVIII alpha 1 chain)
- COL2A1 (collagen type II alpha 1 chain)
- COL3A1 (collagen type III alpha 1 chain)
- COL4A2 (collagen type IV alpha 2 chain)
- COL4A3 (collagen type IV alpha 3 chain)
- COL4A4 (collagen type IV alpha 4 chain)
- COL4A5 (collagen type IV alpha 5 chain)
- COL4A6 (collagen type IV alpha 6 chain)
- COL5A1 (collagen type V alpha 1 chain)
- COL5A2 (collagen type V alpha 2 chain)
- COL5A3 (collagen type V alpha 3 chain)
- COL8A1 (collagen type VIII alpha 1 chain)
- COL8A2 (collagen type VIII alpha 2 chain)
- COL9A1 (collagen type IX alpha 1 chain)
- COL9A3 (collagen type IX alpha 3 chain)
- F6PXT8
- SCARA3 (scavenger receptor class A member 3)

Identifier: GO:0030020
Parent terms: is a extracellular matrix structural constituent
